WDR59
Homo sapiens, Enrichr library BioPlex 2017

Set type: proteins that physically interact with the named protein or belong to its complex
Resource: http://bioplex.hms.harvard.edu/

Genes (19):
AVIL CASTOR1 CRNN CRYL1 DOCK5 EPB41L2 GRB10 HDLBP IQCN NRF1 NUP54 PITHD1 RANGRF SEC13 SKP2 TBL1X TSPYL6 TXNDC5 UEVLD
